Curated Gene Ontology annotations of one organism
Evidence codes: EXP inferred from experiment; ISS sequence or structural similarity

host cell plasma membrane (cellular component, GO:0020002)
- env (Envelope glycoprotein gp160): located in, ISS
- gag (Gag polyprotein): located in, ISS

virion membrane (cellular component, GO:0055036)
- gag: located in, ISS

clathrin-dependent endocytosis of virus by host cell (biological process, GO:0075512)
- env: involved in, ISS

fusion of virus membrane with host plasma membrane (biological process, GO:0019064)
- env: involved in, ISS

symbiont-mediated suppression of host complement activation by recruitment of complement control protein (biological process, GO:0141117)
- env: involved in, EXP PMID:20617170; involved in, EXP PMID:7590866

viral protein processing (biological process, GO:0019082)
- env: involved in, ISS

virion attachment to host cell (biological process, GO:0019062)
- env: involved in, ISS

Organism: HIV-1 M:B_89.6
